RNA cap trimethylguanosine synthase activity
Mus musculus, Gene Ontology annotations

Catalysis of two successive methyl transfer reactions from AdoMet to the N-2 atom of guanosine, thereby converting 7-methylguanosine in an RNA cap to 2,2,7 trimethylguanosine.

Identifier: GO:0071164
Synonyms: cap hypermethylase activity; RNA trimethylguanosine synthase activity
Parent terms: is a RNA methyltransferase activity; is a S-adenosylmethionine-dependent methyltransferase activity
Aspect: molecular function
Evidence codes: IBA biological aspect of ancestor; IEA electronic annotation; ISO sequence orthology

Genes annotated directly (1):
- Tgs1 (trimethylguanosine synthase 1): enables, IBA; IEA; ISO
